Organism: Homo sapiens
Source: ChEA3 tissue library, fibroblast
Content: genes co-expressed with the factor in samples of this tissue

Co-expressed genes (300):
HEPACAM2, CHRNA3, CRACDL, IGHE, SLC17A1, SFTPA2, HES6, INSM1, LRRC10B, TTYH2, KRTAP3-2, C14orf180, IGFBPL1, WFIKKN2, SHD, SYT7, TRIM10, NTRK1, C1QL1, DISP3, ARHGAP9, PCBP4, CHGB, NEUROG2, MYCL,
TCHH, FAM222A, NEUROG3, ZBTB18, SLC44A3, ITGA9, WNT10A, PPP1R17, MGAT4A, RPRML, MYO7A, NCS1, HAPLN4, LUZP4, CNIH2, PBXIP1, ANKRD26P3, KRTAP4-4, KALRN, SERPINI1, ICAM5, INSRR, NNAT, DLL3, SSTR2,
GKAP1, APBA2, ITGA7, GLCE, NGB, TBC1D3F, NECAB3, GADD45G, PGA5, SLC18A3, CNTN5, GMIP, SEMA5B, TMEM63C, RALGDS, TSPAN13, RAB26, KRTAP9-7, SEMA6B, CBFA2T2, BPNT2, MTRNR2L4, PPFIA4, SPMAP2, RAX,
KLHDC8A, KCNJ6, SEPTIN6, CSPG4P10, CRYBG3, MICAL1, SPOCK2, TRIM9, KRTAP9-2, TAC3, LDLRAP1, MAPK8IP3, PPP2R1B, TNFRSF18, KRTAP4-2, KIF19, NINJ1, CH507-154B10.3, KRTAP9-3, KRTAP3-3, KCNK12, PLD3, PVALB, DBN1, TSPAN33,
UNC5A, C14orf132, LIMD1, ATP1A3, TMEM71, PKDCC, SLC32A1, LZTS1, SYNM, PPP1R16B, ENC1, TECPR1, GATM, PTPN5, REM1, AGAP3, GRM2, PHF2P2, LRFN1, BIN1, MAT2A, LRRC53, RELL1, NPTX1, MCC,
STYXL2, KLHL25, SPINK4, APOBEC2, RP11-1415C14.3, PRDM8, AMBP, CUZD1, H2AC25, DDB1, MIB1, ATP2B3, COQ8A, H2BC21, RP11-346J10.2, ABTB3, NHLH2, RAPGEF5, MAPK8IP1, PGA3, PLTP, BCL7A, FAM53B, DNAJC12, RP11-408E5.4,
IDH2, KRTAP9-8, JUP, HSPA12A, SNCB, ZDHHC22, FBXO10, CIB4, MAPK15, MPP7, SDK1, ANKS1A, RBM24, ANTXR2, IP6K3, TFDP2, TACC2, ATM, ZNF646, AKT1, MPPED1, TRAF4, MMD2, DEFB124, MTRNR2L6,
ZNF462, MAP1A, TEX2, TAGLN3, TPTE2, TAMALIN, RASSF3, CCNY, FGD6, TSPAN9, TBL1YP1, RP11-402P6.9, KRT8P38, SSU72P6, MBD3L3, KRT127P, IFITM5, RP11-274M17.1, RP1-34B20.4, NR5A1, BTBD6P1, RP11-265G8.3, RP13-75G22.1, MESTP4, DLL1,
RP11-804H8.5, ST13P21, KRT18P47, RBFOX2, CHCHD3P1, ABHD17AP9, P2RX2, BTN2A2, PLEKHM1P1, AC004941.5, RPL7P4, WIZP1, RPS2P24, SALL1P1, ARHGAP36, CLMN, PRAMEF12, HECW2, SPAG9, PIK3R3, SLC35G3, SNPH, MDGA1, RP11-467L19.11, SLC6A13,
RP11-356M20.1, TWF2, RPL9P5, RBMXP4, LDB1, DNM2, TPT1P3, PPP1R2P6, CSPG4P11, MFSD12, TMEM198, SESN3, GADD45A, TBC1D16, HMGA1P7, NKD1, SEMA6D, RPL23AP26, CHRNA5, SLC18A2, FMNL3, DMRTA2, CHD4, PDPK1, PDLIM4,
NRGN, RP4-682E18.1, GPR142, CDC34, RP4-764D2.1, SOX5, ST13, RP11-613G13.1, HMGB1P16, H3C9P, KRTAP4-3, HECTD1, ZNF106, MTCO1P31, ULBP3, PGA4, UNC5B, HNRNPCP10, KSR1, RBM20, VDAC2P3, RP11-718B12.1, RP11-58A17.2, EXOC5P1, TP53INP1,
SEL1L3, TMEM132E, CHST8, ARHGAP6, RP1-101G11.2, GAPDHP76, ANK2, NPPC, AC025750.5, GOLGA6L10, COPA, SLC12A2, RBP1, MRAP2, NEUROD6, CELF3, CBFA2T3, AFAP1, KCNK18, AC004938.5, GHSR, RASL11B, ACAA1, HS6ST1, ATOH8

Transcription factor: NEUROD4 (neuronal differentiation 4)
